Organism: Homo sapiens
Source: ChEA3 tissue library, retina
Content: genes co-expressed with the factor in samples of this tissue

Co-expressed genes (300):
AC005178.1, RP11-134E15.1, RP11-296O14.2, TMF1P1, RP11-193I22.2, FLT1P1, RP11-579O24.1, TSHR, RP11-11N6.1, PPP4R4, KIF28P, NPAS4, HK3, PROK2, TRIM49D1, MEOX1, RP11-384C12.1, ARC, CLEC10A, RAD51AP2, TRIM51G, ITGA2B, DOCK8-AS1, PRAMEF26, RP11-567G24.1,
IGKV1-27, TIMM9P1, IGKV6D-21, UGT1A11P, CCDC196, ADGRG3, RP4-591B8.3, SSU72L3, AC009487.6, AC006499.7, MTCO3P30, LRRC4, RP11-220I1.4, SSU72L1, MTND5P40, TRIM49B, DPP10, PRAMEF12, CD48, ADH5P3, CXCR1, LIN28B, GALNT14, CCDC88C, CSF3R,
RP11-467I20.4, GEN1, PLEKHG7, POTEF, MYCN, RAPGEF5, APLNR, KRT18P57, NBAS, RP11-132J14.3, HM190170.1, SLC26A8, KCNQ5, CTD-2501O3.2, AC079355.1, MTCO1P15, RP13-395E19.2, IRX1P1, RP11-365D9.1, MTCO1P29, RP11-374I15.1, DUX4L7, FREM1, DDX1, RP11-456J20.2,
PRR20C, KB-1907C4.2, PRAMEF9, PLCB2, FSCN1P1, FMN2, RP11-107P7.1, LMO3, PRR20A, PRR20B, PRR20D, PRR20E, SSU72L6, RP11-432M8.8, HNRNPLP2, TRIM49C, UBTFL7, RP5-879K22.1, UBE2Q2P1, RP11-735A19.2, RP11-18B3.3, EEF1A1P27, COX5BP2, RPL23AP17, FKBP1AP2,
SNX18P12, RP11-285A15.1, MARK2P15, ZNF727, TSPO2, IKZF1, RP11-638D14.1, LIPN, JAG2, CTD-2526L21.3, SYK, BMS1P11, RP11-983C2.1, CD80, RP1-62D2.4, DZIP1L, CEP128, SMC6, NOCT, U91328.2, AF003529.2, RP11-613M10.8, CR392000.1, RPL7L1P3, RP1-99E18.2,
CACNA1S, CCDC141, ADAM30, FMO6P, TRIM51CP, CTD-2200P10.3, DPRXP2, TRBV21OR9-2, PAICSP1, CBLIF, H2BC1, MCC, RBBP4P1, SALL1, IGHV1-18, COPS5P1, AHCTF1, DUX4L4, CTD-2270N23.1, RIPK3, NDUFAF4P4, RP4-700A9.1, PPBP, PCDHA9, RP11-759F5.1,
BNIP3P31, MICAL2, MTND4P19, ASNSP6, SLC44A1, RP11-567O18.1, VWCE, NBPF20, PAX4, AC062022.1, RP11-241N4.2, DUSP2, CCL8, EEF1A1P39, EIF2S2P5, MED15P3, RP11-438O11.1, IL40, MS4A6E, MMP12, SYCP2L, DCAF4L1, IGHG4, RP11-1281K21.2, CYP2C59P,
RP11-393M18.5, NEK4P2, OR2AS1P, RP11-265B8.5, RP11-140I16.2, AC002429.5, TRAF3, IGHV3-30, RP11-261B23.1, AC005229.5, IGHJ1, CAMKV, DPRXP3, RP11-361A23.2, AC006499.2, LA16C-349E11.1, INHBC, RP11-571F15.2, RPL7L1P2, IGKV3-20, RP11-766F14.2, NUTF2P5, RP4-612B18.3, TRAJ58, RP11-18B3.2,
RPSAP23, IGKV1D-39, AC018892.8, KLRF2, AC018865.11, DDX10P2, RP11-809N8.6, RP11-707E21.1, RHBDF1P1, CEP164, TBX20, PRAMEF5, DCAF4, IGLVVI-25-1, ZNG1C, ABCG8, AL121657.4, AC093084.1, ZNF462, RP11-436M15.1, RP11-465I4.3, SDR42E1P4, CCL4L2, TNP1, LRRC30,
CSNK1A1P1, OR4M1, PNPLA1, RP3-340H11.2, AC137527.2, OLAH, TRIM64DP, RP11-432M8.1, RAC1P3, PRAMEF13, RP11-184I16.3, BX682235.1, TSPAN16, MTCYBP10, CYP27B1, RP11-731D1.3, OR1X1P, SLC35G4, OR7E128P, DNAJC2, RP11-193H5.9, GP6, RP11-344G13.2, RP11-293G6__B.8, OR1X5P,
TPMTP3, RP11-375N9.2, KIF12, OR13A1, RP1-128M12.3, AC009263.2, RP11-746P2.6, S100A12, VN1R79P, RP11-120K18.3, AC090945.1, RP5-1106H14.1, RAC1P1, THEMIS2, PLPPR5, CTA-313A17.5, PRDX3P4, SAP18P1, MTATP6P30, OR2AS2P, DHFRP2, AC011999.1, MED15P7, CD83, AC092638.2,
RP11-187E13.3, RP6-127F18.2, KCNK5, EDDM3CP, LHX3, RP11-20B24.3, RP1-107N3.1, OR10V1, RP11-578F21.6, RP11-37J13.1, CTB-23I7.3, OR2H2, IFNL1, CTD-2200P10.1, RP11-552J9.11, SELENOI, RPSAP16, RP11-467L19.6, OR4A6P, RP11-728L1.1, KIAA0586, RPS29P28, GP9, RP11-436P7.1, SPATA16

Transcription factor: OTP (orthopedia homeobox)
